rosacea
Saccharomyces cerevisiae S288C, Alliance of Genome Resources disease annotations

A cutaneous disorder primarily of convexities of the central part of the FACE, such as FOREHEAD; CHEEK; NOSE; and CHIN. It is characterized by FLUSHING; ERYTHEMA; EDEMA; RHINOPHYMA; papules; and ocular symptoms. It may occur at any age but typically after age 30. There are various subtypes of rosacea: erythematotelangiectatic, papulopustular, phymatous, and ocular (National Rosacea Society's Expert Committee on the Classification and Staging of Rosacea, J Am Acad Dermatol 2002; 46:584-7).

Identifier: DOID:8881
Synonyms: acne erythematosa; Acne Rosacea; acne roscea; Erythematotelangiectatic Rosacea; Granulomatous Rosacea; Ocular Rosacea
Parent terms: is a skin disease
Evidence codes: IEA electronic annotation

Associated genes (1):
- YVC1 (Yvc1p): marker via orthology, IEA based on TRPV3 (Hsa)
